Regulator: CARF (calcium responsive transcription factor)
Species: Homo sapiens
Database: RegNetwork

Targets (2):
- LMO3 (LIM domain only 3)
- CDKN2A (cyclin dependent kinase inhibitor 2A)
